# PMC6952997 F8

Organism: Homo sapiens
Source: Enrichr library PFOCR Pathways 2023
Set type: genes read from a pathway figure of a published paper
Resource: https://pfocr.wikipathways.org/

Genes (9):
- CP (ceruloplasmin)
- FAH (fumarylacetoacetate hydrolase)
- LPA (lipoprotein(a))
- PC (pyruvate carboxylase)
- PCX
- PEMT (phosphatidylethanolamine N-methyltransferase)
- PGP (phosphoglycolate phosphatase)
- PLP2 (proteolipid protein 2)
- PSD (pleckstrin and Sec7 domain containing)

Study: PMC6952997
